# pleuropulmonary blastoma

Organism: Mus musculus
Source: Alliance of Genome Resources disease annotations
Evidence codes: IEA electronic annotation; TAS traceable author statement

A pulmonary blastoma that derives from the lung or pleural cavity.

Associated genes (3):
- Dicer1 (dicer 1, ribonuclease type III): implicated via orthology, IEA based on DICER1 (Hsa)
- Yy1 (YY1 transcription factor): implicated, TAS (Yy1<tm2.1Yshi>) PMID:26329601
- Fgf9 (fibroblast growth factor 9): implicated, TAS (Tg(tetO-Fgf9,-EGFP)#Dor) PMID:25978641

Identifier: DOID:4769
Synonyms: DICER1-RELATED PLEUROPULMONARY BLASTOMA CANCER PREDISPOSITION SYNDROME; PPB; PPB familial tumor and dysplasia syndrome; PPBFTDS
Parent terms: is a pulmonary blastoma
